Organism: Mus musculus
Source: MSigDB 2026.2.Mm, Mammalian Phenotype Ontology

Members (392):
Rc3h1, Rasa3, Urah, St3gal4, Mxra7, Gp1bb, Slc46a3, Bcl2l1, Lrrk1, Osm, Usp38, Slc19a2, Fyb1, Kmt2a, Npm1, Srcap, Abcg5, Igf2bp3, Irf8, Fanci, Id1, Trp53, Ifng, Fbn2, Prkdc,
Aif1, Ikzf3, Usp18, 4933405L10Rik, Gdap2, Mmaa, Cps1, Ftl1, Rasa1, Msn, Jak2, Slc38a10, Hexb, C1galt1, Ppp2r2b, Ireb2, Pld3, Add1, Nbeal2, Ofcc1, Itga2b, Mllt3, Slc29a3, Procr, Zfp689,
Mtus1, Jak1, Cdkn1c, Cbfb, Rad54l2, Zfp219, Rab27a, Rrm2b, Paip1, Dtnbp1, Ppargc1a, Tubb1, Oxr1, Tlk1, Agtr1a, Zfand2b, Dsg1b, Lair1, Nsun5, Sun5, Aqp12, Plek, Muc6, Clec1b, Mysm1,
Osmr, Dcun1d3, Tpm4, Asxl1, Arrb1, Rxfp4, Itgal, Yod1, Zscan10, Erg, Il6st, Atp13a3, Ttc7, Slx4, Ces2f, Capza1, Thbs2, Aspm, Smap1, Lyl1, Rapgef4, Zc3h12a, Crbn, Zfp36, Mpig6b,
Tuba4a, Tom1l2, Sirpa, Tm6sf2, Kit, Inpp5d, Trap1, Mir146, Rwdd1, Trex1, Tbc1d22a, Lepr, Zfp532, Flt3, Sf3b1, Arhgap21, Bbs5, Tent5c, Brip1, Zfp574, Tspan33, D5Ertd579e, Fech, Lcn2, Lmo2,
Phldb1, Elmod1, Chrac1, Pdia6, Fanca, Vwf, Mpv17, Anxa7, Gimap5, 4931422A03Rik, Mfap2, Abca1, Suz12, Ercc5, Pacsin2, Syngr2, Egr1, Hbs1l, Ctsa, Col4a5, Agbl4, C3, Hsf2bp, Acsl4, Thpo,
Cd47, Tnks, Acbd5, Tet2, Pwwp3a, Dbndd2, Pcbp2, Smc6, Erap1, Clec10a, Kmt2e, Tent5a, Zmynd12, Zfpm1, Ltn1, Kiss1r, Serpinb2, Was, Pdgfb, Rabggta, Pdss2, Galnt3, Arpc1b, Atg4b, Twsg1,
Lif, Mafg, Cbl, Foxo3, Lamc3, Smc5, Pdyn, Srsf9, Mpl, Bak1, Hcfc2, Usp42, Akap8l, Mta1, Ankrd28, Myh9, Etv6, Lin54, Nlrp3, Gnl1, Sgsh, Zfand3, Ermn, Pitx3, Stim1,
Pf4, Tial1, Zkscan17, Ovol1, Rab3gap2, Hs3st3a1, Atp4a, Cfi, Kpna1, Ywhab, Babam1, Clpp, Cfh, Tlr7, Kras, Rad50, Setdb2, Septin5, Stk33, Foxp3, C9orf72, Evl, Gp2, Tnip1, Unc13d,
Ociad1, Cdan1, Crlf3, Nfe2, Unc93b1, Pttg1, Sfxn1, Gp1ba, Son, Trp73, Nfe2l2, Bcl2l11, Kcne2, Kcnip4, Grin1, Wdr1, Hba-x, Rpl5, Lca5l, Arhgef2, Zdhhc23, Zranb1, Cxcr2, Herc6, Lcp1,
Tmem127, Bin2, Usp30, Gipc3, Entpd1, Hyal2, Sik3, Snrnp40, Nosip, Marchf6, Dnttip1, Ep300, Steap3, Gatm, Meis1, Ank1, Nqo2, Hba-a1, Abcb4, Pld4, Rgs18, Atp6v1d, Cxcl12, Pik3c2a, Fundc2,
Cyp19a1, Runx1, Fbxo42, Bmal1, Clic1, Dmd, Gls2, Golt1a, Bloc1s2, Slc4a1, Peak1, Rnaseh2a, Slc22a7, Ly6a, Gna11, Ccdc198, Ntn4, Gata1, Trpm7, Mir142, Npepps, Trub1, Atosb, Treml1, Copg1,
Snai2, Bcl3, Irag1, Zfp787, Rtbdn, Thop1, Sh2b3, Tyk2, Pgm3, Bloc1s5, Orai1, Rpl27a, Klhl42, Ampd2, Zfp36l2, Tmem212, Mybbp1a, Postn, Mecom, Ska2, Vaultrc5, Rxylt1, Fancc, Nucb1, Spsb2,
Eftud2, Gh, Ifi205, Mfsd1, Fbxo7, Ppp4r1, Pros1, Sidt2, Gpr146, Adamts13, Kctd2, Adora3, Ier5l, Acsl5, Dkc1, Coro1c, Ctsg, Myb, Arid4a, Fgf2, Ncoa3, Socs1, Ly6g6d, Dcc, Itgb2,
Ghrhr, Epas1, Stx11, Irgm1, Hipk3, Fbxo36, Baiap2, Tpmt, Lhcgr, Prf1, Usp33, Clec4g, Man2a1, Ctnnbip1, Psph, Lyn, Scarb2, Bach2, Fancd2, Zfp462, Susd6, Fntb, Ralgps1, Usp32, Fsbp,
Brcc3, Sgms1, Rhof, Ttc39b, Pole4, Thap11, Zfp760, Knstrn, Ankrd44, Paox, Mdm4, Cd55b, Hprt1, Pdgfrb, Cxcr1, Zfp804a, Kctd1

Gene set: MP_ABNORMAL_PLATELET_CELL_NUMBER
anomaly in the normal numbers of the non-nucleated cells found in the blood and involved in blood coagulation
Exact source: MP:0011898
